# dilated cardiomyopathy 2A

Organism: Homo sapiens
Source: Rat Genome Database disease ontology annotations
Evidence codes: EXP inferred from experiment; IAGP association of genotype and phenotype

A dilated cardiomyopathy that has material basis in mutation in the TNNI3 gene on chromosome 19q13.

Genes annotated directly (1):
- TNNI3 (troponin I3, cardiac type): EXP from CTD; IAGP from ClinVar; IAGP from OMIM; 7 more

Identifier: DOID:0110460
Synonyms: CARDIOMYOPATHY, CONGESTIVE, AUTOSOMAL RECESSIVE; CMD2A
Parent terms: is a autosomal recessive disease; is a dilated cardiomyopathy
